Organism: Drosophila melanogaster
Source: FlyBase phenotype annotations (phenotypic class, or the anatomical structure affected)

Genes whose perturbation gives this phenotype (5):
- Gfrl (Glial cell line-derived neurotrophic family receptor-like): Gfrl<del> (embryonic stage) PMID:29361562
- l(3)01728 (lethal (3) 01728): l(3)01728<01728> PMID:9205135
- Pink1 (PTEN-induced putative kinase 1): Pink1<5> (embryonic stage) PMID:29361562
- pros (prospero): pros<10419> PMID:9205135
- Ret (Ret oncogene): Ret<LM2> (embryonic stage) PMID:29361562; Ret<LM1> (embryonic stage) PMID:29361562; Ret<LM3> (embryonic stage) PMID:29361562

Phenotype: embryonic/larval hypocerebral ganglion
Small ganglion of the embryonic or larval stomatogastric nervous system. At embryonic stage 17, it is located on the left hand side of the embryo, between the two brain hemispheres and behind the supraesophageal commissure. It is more compact than the paraesophageal ganglion and occupies a more dorsal position. It contains approximately 10-12 neurons.
Identifier: FBbt:00002632
Synonyms: esophageal ganglion 2; HCG; larval hypocerebral ganglion
Parent terms: is a hypocerebral ganglion; is a anterior ectoderm derivative; part of embryonic/larval stomatogastric nervous system
